# primary ciliary dyskinesia 45

Organism: Caenorhabditis elegans
Source: Alliance of Genome Resources disease annotations
Evidence codes: IEA electronic annotation

A primary ciliary dyskinesia characterized by absence of inner dynein arms with some axonemal disorganization in airway epithelial cells, absence of both inner and outer dynein arms in sperm from infertile male patients, recurrent sinopulmonary infections, defective mucociliary clearance, and absence of laterality defects that has material basis in homozygous or compound heterozygous mutation in the TTC12 gene on chromosome 11q23.2.

Associated genes (1):
- rpap-3 (RNA polymerase II-associated protein 3): implicated via orthology, IEA based on TTC12 (Hsa)

Identifier: DOID:0111857
Synonyms: CILD45; primary ciliary dyskinesia 45 without situs inversus; TTC12-RELATED CONDITION
Parent terms: is a autosomal recessive disease; is a primary ciliary dyskinesia
